# aldosterone metabolic process

Organism: Canis lupus familiaris
Source: Gene Ontology annotations
Aspect: biological process
Evidence codes: IEA electronic annotation

The chemical reactions and pathways involving aldosterone, a corticosteroid hormone that is produced by the zona glomerulosa of the adrenal cortex and regulates salt (sodium and potassium) and water balance.

Genes annotated directly (1):
- EDNRB (endothelin receptor type B): involved in, IEA

Further genes annotated to more specific terms (1):
CYP11B1

Identifier: GO:0032341
Synonyms: aldosterone metabolism
Parent terms: is a aldehyde metabolic process; is a C21-steroid hormone metabolic process; is a mineralocorticoid metabolic process; is a primary alcohol metabolic process; is a ketone metabolic process; is a olefinic compound metabolic process
Child terms with annotated genes: aldosterone biosynthetic process (1)
